Disease: AApoAI amyloidosis
Species: Homo sapiens
Database: Orphanet rare diseases and associated genes
Description: A rare, hereditary amyloidosis with primary renal involvement characterized by renal interstitial and medullary deposition of amyloid, low plasma levels of ApoA-1 and slow disease progression. Main clinical signs and symptoms are hypertension, proteinuria, hematuria and edema due to chronic renal insufficiency leading to end stage renal disease. Hepatosplenomegaly, progressive cardiomyopathy and involvement of skin, testes and adrenals (hypergonadotropic hypogonadism) have also been reported.
Identifier: ORPHA:93560
Parent terms: is a Hereditary amyloidosis with primary renal involvement

Associated genes (1):
- APOA1 (apolipoprotein A1): disease-causing germline mutation(s), PMID:19324996
